Organism: Homo sapiens
Source: Harmonizome dataset GDSC Cell Line Gene Expression Profiles
Set type: cell line
Association: gene-cell line associations by differential expression of gene across cell lines
Measurement: gene expression by microarray

High expression (70):
KALRN, PTPN11, JPH2, BTN2A1, AVEN, KIF23, DPY19L4, ACTN1, KCTD9, AOX1, NECTIN3, PVR, DYNC1H1, RBM23, CA3, DEK, SOX3, EXTL3, TMX1, SOAT1, SH2D4A, BPNT2, TRIP11, LRP12, USP8,
FOXG1, CNN2, ACTG2, TINF2, ERH, ACYP2, CDCA4, EIF2S1, SPHK1, CDC5L, MAP4K5, ATXN2, OSGEP, EDN1, FUT8, SNX16, PALS1, GNA11, SNRPB, TPX2, PPP2CB, DZIP1, CENPB, ARSJ, NEDD8,
PSMC6, COTL1, SPDL1, RBM19, CORO1C, PTPRG, AFF4, TBX4, KCNMB1, NKX3-1, CCN2, FARS2, RIF1, SFMBT1, THBS1, MAPKAP1, SGCB, PBK, ILK, MYL9

Low expression (252):
LETMD1, CLDN5, GRIK5, MDFI, B3GALT4, KIR3DX1, KLRA1P, GDPD3, STMN3, IFNA17, NEK3, GPATCH4, CALY, GJD2, S1PR5, ICOSLG, ATP5MC3, ACTR3B, IFNA6, GRPR, MMP8, PROC, KIAA0485, ZIC4, TRAPPC6A,
DEFA4, PLA1A, TARBP1, QPCT, GCLC, PMS2P1, SLC28A2, ACRV1, RAD52, CAV3, DGCR5, PAPOLG, FZD9, ENOSF1, ZG16, SLURP1, SH2D3C, EIF3L, ZNRF4, ADCYAP1R1, CDH20, ADAM11, GPR31, RIMS3, IL22,
DYNC2LI1, RPLP0, BEAN1, HPX, GIP, HHCM, MXI1, CRYBA1, C5AR2, CS, IAPP, DDX51, SCD, ZFR2, HPS4, COPZ1, CHIT1, MPPED1, ZNF384, ACR, MAP2, HIRA, POLR1D, MED12, LONP2,
PDIA2, TRAT1, ACAP1, PEX1, CEACAM4, TYROBP, CD79A, TLR2, TMC6, CELF3, R3HDM2, SPINK4, GLUD1, TRIAP1, H2AC25, UFM1, HAPLN2, GNLY, LTB4R2, HYAL1, OR3A1, MYOG, UPB1, RHCE, PAN2,
N4BP2L1, CACNA2D3, TBX21, ATP10A, OBP2A, GIMAP4, NACA, GPR25, STAT4, RAPGEF4, PTCD1, TTC22, PAX3, SLC6A5, NHLH2, PTGER1, SERPINA6, KRT76, COX6A1, P2RX6, GTF3C2, B3GALT5, SND1, CACNA1S, CD3E,
NLGN3, BEST2, PRKAG1, KCNG2, SLC17A3, CD84, FSHB, NF1, OGFOD2, ANKMY1, EXTL1, MKRN1, PRODH2, KCNC4, GDPD2, TNNI2, OGN, INO80B, WFDC1, METTL8, DEF6, AQP8, LAMA1, GPX5, RABGEF1,
GRIA2, ABAT, HHLA2, UCP3, PKNOX1, ACSBG2, SEMA3D, NUDT7, GHITM, CMTM8, XPOT, GZMB, FN3K, APOC3, MCM3AP-AS1, BTAF1, HGFAC, CEP290, MACROH2A2, DOCK5, LOC202181, RAP1GAP, IDH1, SOX1, ITGB7,
APLNR, CCDC68, ITGB6, TNKS2, CEP41, IGFLR1, GSTA3, RUNDC3B, HTR6, CEACAM8, RPS12, EIF3D, WNT7A, B3GNT3, CYP26A1, RAVER2, HNF1B, PIGG, UPK3A, TCL1A, NOS1AP, SLC44A4, DDIT4, ZNF215, SHLD2,
RBP3, CDX4, ICA1, PRY, ACKR5, SRI, PRR13, SCT, RUNDC3A, SIDT1, FUT5, MYCNOS, TBXAS1, LRRC8B, TIPRL, NDUFV1, PTH, TBXT, PAX7, MAP4K1, MYCN, TNNT2, MAP1LC3C, CSF3R, CCR6,
CLDN14, OGA, ZNF695, KRT4, PSME3IP1, GSDMB, CIDEA, TRHR, PDE1B, APOM, DNAAF1, HAND1, RAB4B, SOX18, GGTLC2, RDH16, WNT4, DCAF10, LOC284244, KCNA1, CHN2, UPK1A, IFNA10, KLRF1, MTNR1B,
CBR4, CACNA1B

Gene list: GMS-10
disease: glioblastoma (Cell Line Ontology, CLO_0003547)
